Organism: Homo sapiens
Source: Harmonizome dataset DisGeNET Gene-Disease Associations
Set type: disease
Association: gene-disease associations curated from genetic association studies
Measurement: genetic association by data aggregation from genome-wide association and other genetic association studies

Genes (10):
CTF1, GUCY2C, LEP, NEIL1, PPARA, PPARG, PPARGC1A, PRKCI, SIRT3, SLC12A3

Gene list: Abdominal Obesity Metabolic Syndrome
Link: https://www.disgenet.org/browser/0/1/0/C2930930
